exaggerated
Homo sapiens, Harmonizome dataset GeneRIF Biological Term Annotations

Set type: biological term
Association: gene-biological term associations from literature-supported statements describing functions of genes
Measurement: association by literature curation

Genes (63):
ADIPOQ, AGT, APOE, APP, AQP2, C3, CCL2, CCL5, CCR2, CD40LG, CHI3L1, CHIA, CHKA, CITED1, CLU, CREB1, CRH, CTF1, DAAM1, DDIT3, EZR, FCGR2B, FN1, GATA3, GCG,
GIP, GNAS, HSPB1, IL1A, IL1B, IL1RN, IRS1, IRS2, IRS4, ITPR1, KCNJ2, LHCGR, MAOA, MIF, MIR490, NCF1C, NFKB1, NGF, NOS3, OLR1, PRDX2, PSEN1, PSEN2, PTGS2, RELA,
REN, S100A8, SERPINA1, SERPINB5, SFTPC, SLC6A4, STAT6, TFAP2B, TLR2, TLR4, TNF, TNFRSF1A, TNNT2
